# dystonia

Organism: Xenopus tropicalis
Source: Alliance of Genome Resources disease annotations
Evidence codes: IEA electronic annotation

A movement disease that is characterized by involuntary muscle contractions causing repetitive or twisting movements.

Associated genes (16):
- gch1 (GTP cyclohydrolase 1): implicated via orthology, IEA based on FOL2 (Sce), GCH1 (Hsa)
- lipt2 (lipoyl(octanoyl) transferase 2): implicated via orthology, IEA based on LIP2 (Sce)
- tor2a (torsin family 2, member A): implicated via orthology, IEA based on Torsin (Dme)
- spr (sepiapterin reductase): implicated via orthology, IEA based on SPR (Hsa)
- penk (proenkephalin): marker via orthology, IEA based on Penk (Rno)
- tor1b (torsin family 1, member B (torsin B)): implicated via orthology, IEA based on Torsin (Dme)
- LOC100494295 (cholinesterase): marker via orthology, IEA based on BCHE (Hsa)
- atcay (ataxia, cerebellar, Cayman type): implicated via orthology, IEA based on Atcay (Rno)
- tor1a (torsin family 1, member A (torsin A)): implicated via orthology, IEA based on Torsin (Dme)
- bche (butyrylcholinesterase): marker via orthology, IEA based on BCHE (Hsa)
- actb (actin, beta): implicated via orthology, IEA based on ACTB (Hsa)
- timm8a (translocase of inner mitochondrial membrane 8A): implicated via orthology, IEA based on TIMM8A (Hsa)
- scp2 (sterol carrier protein 2): implicated via orthology, IEA based on SCP2 (Hsa)
- gnal (G protein subunit alpha L): implicated via orthology, IEA based on Gnal (Rno)
- ube3c (ubiquitin protein ligase E3C): implicated via orthology, IEA based on UBE3C (Hsa)
- atp5f1b (ATP synthase F1 subunit beta): implicated via orthology, IEA based on ATP5F1B (Hsa)

Further genes annotated to more specific terms (47):
ano3 aopep atp1a3 atp5mc2 atp5mc3 cacna1a col6a3 drd5 eif2ak2 fbxo7 fitm1 fitm2 hpca kcnma1 kcnn2 kctd17 kctd2 kctd5 kmt2b mecr mhc2-dab nup54 pkr2 pkr3 pla2g6
pnkd prkra prrt2 sgce shq1 slc18a2 slc2a1 slc30a10 slc39a14 slc6a2 slc6a3 taf1 tbc1d24 tbc1d24.2 th thap1 timm8b tspoap1 tubb4a vps11 vps16 XB5816429

Identifier: DOID:543
Synonyms: adult-onset dystonia; adult onset dystonias; adult onset idiopathic focal dystonias; adult onset idiopathic torsion dystonias; autosomal dominant familial dystonia; Autosomal Recessive Familial Dystonia
Parent terms: is a movement disease; is a Dyskinesias
Child terms with annotated genes: deafness-dystonia-optic neuronopathy syndrome (2); generalized dystonia (7); focal dystonia (7); multifocal dystonia (2); segmental dystonia (1); autosomal recessive Segawa syndrome (1); Parkinson's disease 14 (1); dystonia 28, childhood-onset (1); dystonia 30 (1); dystonia 31 (1); dystonia 32 (1); dystonia 33 (3); dystonia 35, childhood-onset (1); dystonia 37, early-onset with striatal lesions (1); dystonia 22, juvenile-onset (1); dystonia 22, adult-onset (1); paroxysmal nonkinesigenic dyskinesia 3 (1); early-onset dystonia and/or spastic paraplegia (2); dopamine transporter deficiency syndrome (3); hypermanganesemia with dystonia (2); Siddiqi syndrome (2); childhood-onset dystonia with optic atrophy and basal ganglia abnormalities (2); myoclonic dystonia (5); DOPA-responsive dystonia (1); dystonia 9 (1); glucose transporter type 1 deficiency syndrome 2 (1); paroxysmal nonkinesigenic dyskinesia 1 (1); dystonia 12 (2); sepiapterin reductase deficiency (1); Rolandic epilepsy-paroxysmal exercise-induced dystonia-writer's cramp syndrome (2); Episodic Kinesigenic Dyskinesia (1)
